Organism: Homo sapiens
Source: Enrichr library Rummagene signatures
Set type: gene sets mined from supplementary tables of open-access papers
Resource: https://rummagene.com/

Labelled down (427):
A1CF, A2M, AADAT, ABHD18, ABLIM3, ABRACL, ACKR4, ACOT6, ACP5, ACSL3, ACSS3, ADAM28, ADAMTS17, ADAMTS5, ADAP2, ADD3, ADGRG2, ADI1, AGR2, AKR1A1, AKR1C1, AKR1C2, AKR1C3, AKR1C4, ALDH18A1,
ALDH1A1, ALDH1L1, ALDH9A1, AMACR, AMN, ANPEP, ANXA5, APEX1, ARHGAP42, ARHGEF9, ARRDC3, ASIP, ASPH, ATAD2, ATP1B1, ATP1B3, ATP6V1A, BAG2, BAMBI, BAZ2B, BCL2L11, BEND3, BEX4, BMP2K, BMPR1B,
BZW2, CCDC190, CCDC25, CCL15, CCL23, CCNG2, CD5L, CDC7, CDCA7, CENPK, CENPQ, CERK, CHD7, CHIT1, CHL1, CHN1, CLDN10, CLIC6, CLU, CNDP2, COBLL1, CRACR2B, CRYL1, CSPG5, CTF1,
CTSZ, CWH43, CXCL10, CXXC4, CYP2F1, CYP2F2P, CYP51A1, DCDC2, DCUN1D4, DDIT4, DENND11, DEPTOR, DFFA, DGKG, DHCR24, DMAC1, DNER, DOK6, DOP1A, DSC2, DZIP3, E2F3, ELK3, ELOVL6, EML4,
ENOX1, ENPP3, EPB41, EPB41L5, EPHA7, EPS8, ESCO2, ETV5, FAM107A, FAM171A1, FAM234B, FAM241A, FAM3D, FBN2, FBXL22, FCAMR, FCGRT, FCHSD2, FGD6, FHL2, FLRT3, FREM1, FREM2, FRRS1, FUNDC1,
FUT2, FUT2BP, FUT8, FXYD4, GABPB2, GABRP, GATA2, GCA, GCH1, GCLC, GDPD2, GEN1, GIMAP5, GINS3, GLCCI1, GLIPR1L2, GMNC, GNG4, GPR180, GRPR, GRXCR2, GUSB, H1-1, H2AC4, H2AC8,
H2BC5, HDAC2, HES1, HHAT, HIF1A, HPRT1, HS2ST1, HSD11B2, ICA1, ID1, IGSF3, IGSF5, IL18RAP, IMMP2L, INCENP, ING1, INSIG1, INTS14, INTS7, IQGAP2, IQSEC1, IRF8, IRS1, ISOC1, ITGA2,
JPT2, KBTBD7, KCNJ15, KIF1A, KIF5C, KYNU, LBR, LCP1, LDLR, LDLRAP1, LDOC1, LIMCH1, LPGAT1, LRAT, LRP8, LRRC31, LRRC66, LSS, LYPD6, MAB21L3, MAFB, MAGI3, MARCKS, MARCKSL1, MAST2,
MBD4, MBNL3, MBTD1, MCC, MDK, MEST, METTL9, MEX3A, MID1, MIS18BP1, MMP15, MPPED2, MS4A7, MSX2, MTARC2, MTCP1, MTERF1, MTG1, MTHFD1, MTHFS, MTMR4, MUC6, MYO1B, MYRIP, N4BP3,
NAAA, NAALADL2, NAIP, NAP1L3, NARF, NCAPG, NCAPG2, NDRG4, NEMP2, NEO1, NFIB, NIPAL1, NPNT, NREP, NRIP1, NSD2, NT5C1A, OBSL1, ODR4, OGDHL, OSBPL3, OSGIN2, OTOA, PALLD, PAQR3,
PDE3A, PDP2, PDZD11, PDZRN3, PGAP1, PGAP2, PGRMC1, PIK3C2A, PKDCC, PLA2G2A, PLCB1, PLCE1, PLCL1, PLEKHA2, PLEKHS1, PLGRKT, PLXNC1, PMF1, PMF1-BGLAP, POLE, PPA1, PPIP5K2, PPM1L, PPP1R3C, PPP2R2A,
PPP2R2B, PRKAB2, PRMT6, PSMG2, PSPH, PTGER2, PTPRG, PTPRK, PTPRU, RAD54B, RAI14, RAPGEF3, RASSF2, RBBP7, RBL1, RBM12B, RBM4B, RBMX, RFLNB, RHBDL2, RHOU, RNF44, ROBO1, RORA, RPF1,
RPSA, RPSA2, RRAGD, RTN4RL1, RWDD3, SAA1, SAA2, SALL1, SAMD11, SAMHD1, SATB1, SCAI, SCARA3, SCD, SCGB1A1, SDC1, SEMA3D, SEPTIN6, SERPINB1, SERPINB11, SERPINB6, SERTAD4, SETD4, SETD7, SFXN1,
SGO2, SHC3, SHISA2, SHMT1, SHROOM3, SIDT1, SLC16A1, SLC19A3, SLC24A2, SLC25A30, SLC28A3, SLC30A4, SLC34A2, SLC6A6, SLPI, SMAD1, SMOC1, SNX2, SOX21, SOX4, SOX5, SOX9, SPDEF, SPRED2, SSTR2,
STMN1, STON2, STRADA, STX19, STYK1, TBC1D9, TDRKH, TENM1, TENT5A, TFCP2L1, TFDP2, THUMPD1, TIA1, TKT, TLE5, TLR8, TMEM106C, TMEM144, TMEM154, TMEM176B, TMEM72, TMEM86A, TMEM92, TMTC2, TOM1L1,
TP53BP2, TRIM62, TRIQK, TSPAN13, TTC23, TTN, TTYH3, TXNDC16, UBTD2, UGT2B10, UGT2B11, UGT2B15, UGT2B17, UGT2B28, UGT2B4, UGT2B7, UGT8, UPK3B, USP3, VCAM1, VHL, VPS26C, VSIG1, VWA2, WASF3,
WDR12, WEE1, WFDC2, WIPF1, WNT5A, WNT5B, YAF2, ZBTB47, ZC3HAV1L, ZFTA, ZHX1, ZNF146, ZNF185, ZNF248, ZNF420, ZNF462, ZNF618, ZNF644, ZNF704, ZNF750, ZNG1A, ZNG1B, ZNG1C, ZNG1E, ZNG1F,
ZNRF3, ZSCAN29

Set: PMC9481549-41598 2022 19958 MOESM4 ESM.xlsx-13 DE Endometrium LE-LE Genes Down
Study: PMC9481549
